BUMETANIDE
Homo sapiens, DGIdb

Targets (16):
- ACE (angiotensin I converting enzyme): PharmGKB
- ADD1 (adducin 1): PharmGKB
- GNB3 (G protein subunit beta 3): PharmGKB
- GPR35 (G protein-coupled receptor 35): agonist; GuideToPharmacology
- HSD17B10 (hydroxysteroid 17-beta dehydrogenase 10): DTC
- KDM4E (lysine demethylase 4E): DTC
- MAPK1 (mitogen-activated protein kinase 1): NCI
- NFE2L2 (NFE2 like bZIP transcription factor 2): DTC
- NPPA-AS1 (NPPA antisense RNA 1): PharmGKB
- SCNN1G (sodium channel epithelial 1 subunit gamma): PharmGKB
- SLC12A1 (solute carrier family 12 member 1): inhibitor; ChEMBL, GuideToPharmacology, TEND, TTD, TdgClinicalTrial
- SLC12A2 (solute carrier family 12 member 2): inhibitor; GuideToPharmacology, TEND, TdgClinicalTrial
- SLC12A3 (solute carrier family 12 member 3): PharmGKB
- SLC12A4 (solute carrier family 12 member 4): TEND, TdgClinicalTrial
- SLC12A5 (solute carrier family 12 member 5): TEND, TdgClinicalTrial
- SLC17A3 (solute carrier family 17 member 3): PharmGKB
